Organism: Homo sapiens
Source: miEAA, miRTarBase mature

microRNAs (5):
hsa-miR-514b-5p, hsa-miR-2355-5p, hsa-miR-6838-3p, hsa-miR-218-1-3p, hsa-miR-513c-5p

microRNA set: ROPN1B
